microRNA set: MAMDC4
Species: Homo sapiens
Database: miEAA, NPInter precursor

microRNAs (2):
- hsa-mir-148a
- hsa-mir-148b
